lem-2 (LEM protein 2)
Caenorhabditis elegans, TransmiR v3, ChIP-seq

Level 1: binding at a predicted promoter (3):
cel-mir-249, cel-mir-272, cel-mir-239a
